Kinase: LIMK1 (LIM domain kinase 1)
Species: Homo sapiens
Database: KEA3, prePPI library
Content: binding partners predicted by PrePPI

Interacting proteins (1336):
AAK1, ABCA1, ABI1, ABL1, ABL2, ABR, ABTB1, ABTB2, ACAP1, ACAP2, ACSL6, ACTA1, ACTB, ACTN4, ACTR3, ACVR1, ACVR1B, ACVR1C, ACVR2A, ACVR2B, ACVRL1, ADAM10, ADAM17, ADAP1, ADCK2,
ADD1, ADD2, ADGRB1, ADNP, ADRB2, AGAP1, AGAP2, AGAP3, AGO2, AGRN, AGT, AIF1, AK7, AKAP1, AKT1, AKT2, AKT3, AKTIP, ALK, ALOX12, AMHR2, AMIGO1, AMOT, ANAPC2, ANAPC4,
ANAPC5, ANK1, ANKRD11, ANKRD34A, ANKRD52, ANKRD54, ANKRD9, ANTXR1, ANXA2, APC, APOA1, APOE, APP, AQP2, AR, ARAF, ARAP1, ARF6, ARHGAP1, ARHGAP17, ARHGAP26, ARHGAP4, ARHGAP6, ARHGDIA, ARHGEF1,
ARHGEF11, ARHGEF12, ARHGEF16, ARHGEF17, ARHGEF18, ARHGEF2, ARHGEF25, ARHGEF28, ARHGEF3, ARHGEF37, ARHGEF38, ARHGEF4, ARHGEF40, ARHGEF7, ARHGEF9, ARIH2, ARPC1B, ARPC2, ARPC5, ARRB1, ARRB2, ARX, ASAP1, ASB1, ASB10,
ASB6, ASCL1, ASCL2, ATM, ATN1, ATP10A, ATRN, AURKA, AURKB, AURKC, AVIL, AVP, AXIN1, AXL, BAD, BAG5, BAIAP2, BAP1, BARD1, BARHL2, BCAR1, BCL2, BCL3, BCL9L, BCOR,
BCORL1, BCR, BDNF, BLK, BLMH, BMI1, BMP10, BMP2, BMP7, BMPR1A, BMPR1B, BMPR2, BMX, BRAF, BRCA1, BRSK1, BRSK2, BTK, BTRC, BUB1, BUB1B, BUB3, CABLES2, CACNA1A, CALD1,
CALR, CAMK1, CAMK1D, CAMK1G, CAMK2A, CAMK2B, CAMK2D, CAMK2G, CAMK4, CAMKK1, CAMKK2, CAMKV, CAMTA2, CAND1, CAPG, CAPN1, CAPRIN1, CAPRIN2, CAPZA1, CAPZA3, CAPZB, CAV1, CAV3, CBL, CBLC,
CBX4, CCDC88A, CCL11, CCL24, CCL26, CCNA1, CCNA2, CCNB1, CCND1, CCND2, CCND3, CCNE1, CCNF, CCNG1, CCNG2, CCNK, CCNP, CCNQ, CCNT1, CCNY, CCNYL1, CD28, CD2AP, CD38, CD44,
CD6, CDC14B, CDC20, CDC27, CDC37, CDC42, CDC42BPA, CDC42BPB, CDC42BPG, CDC42EP1, CDC42EP2, CDC42EP4, CDC42EP5, CDC7, CDH4, CDHR2, CDK1, CDK10, CDK11A, CDK11B, CDK12, CDK13, CDK14, CDK15, CDK16,
CDK17, CDK18, CDK2, CDK20, CDK3, CDK4, CDK5, CDK5R1, CDK5R2, CDK6, CDK7, CDK8, CDK9, CDKL1, CDKL2, CDKL3, CDKL4, CDKL5, CDKN1A, CDKN1C, CDKN2A, CDKN2B, CDKN2C, CDKN2D, CDX2,
CELSR1, CENPE, CEP43, CFL1, CFL2, CFTR, CHD7, CHEK1, CHEK2, CHRNA3, CHRNB2, CHUK, CILK1, CISH, CIT, CITED1, CLASP1, CLASP2, CLK1, CLK2, CLK3, CLK4, CNPPD1, CNTN4, COQ8A,
CRK, CRKL, CRX, CRYAA, CSF1R, CSK, CSNK1A1, CSNK1A1L, CSNK1D, CSNK1E, CSNK1G1, CSNK1G2, CSNK1G3, CSNK2A1, CSNK2A2, CSNK2A3, CSTB, CTNNB1, CTR9, CUL1, CUL3, CUL7, CUL9, CXADR, CXCL12,
CXCL16, CYFIP1, CYLD, CYTH1, DAB2, DAB2IP, DAPK1, DAPK2, DAPK3, DAPP1, DAXX, DBN1, DBNL, DCC, DCLK1, DCLK2, DCLK3, DCX, DDR1, DDR2, DEDD, DERL2, DGKI, DGKZ, DIAPH1,
DIPK1B, DIPK2A, DIPK2B, DISC1, DLC1, DLG1, DLL3, DLX1, DLX2, DLX5, DMBX1, DMPK, DMTN, DNAI2, DNM1L, DNMBP, DNMT1, DNMT3B, DNPH1, DOC2B, DOCK5, DOK1, DOK2, DOK3, DRD2,
DRD3, DSCAM, DSCAML1, DUSP10, DUSP7, DVL1, DVL2, DVL3, DYNC2LI1, DYRK1A, DYRK1B, DYRK2, DYRK3, DYRK4, DZANK1, E2F4, EDN1, EFNA2, EFNB1, EGFR, EGR2, EHMT1, EIF2AK1, EIF2AK2, EIF2AK3,
EIF2AK4, EIF4A1, EIF4A3, EIF4EBP1, ELAVL1, EMX1, ENG, ENO1, EP300, EPB41, EPB41L5, EPHA1, EPHA10, EPHA2, EPHA3, EPHA4, EPHA5, EPHA6, EPHA7, EPHA8, EPHB1, EPHB2, EPHB3, EPHB4, EPHB6,
ERBB2, ERBB3, ERBB4, ERBIN, ERN1, ERN2, ESPN, ESPNL, ESR1, EVL, EXTL3, EZR, FARP1, FARP2, FBLIM1, FBXL21P, FBXO10, FBXW11, FBXW7, FEM1A, FEM1B, FER, FES, FGD5, FGF2,
FGFR1, FGFR2, FGFR3, FGFR4, FGR, FKBP1A, FKBP1B, FKBP4, FKBP8, FKBP9, FLNA, FLT1, FLT4, FMN1, FMNL1, FN1, FRK, FRMD7, FRMPD4, FSCN1, FSCN2, FYN, FZR1, GAK, GAS7,
GATA2, GATA4, GATA6, GBX2, GDF2, GDF9, GHRHR, GIPC1, GIT1, GIT2, GLI1, GLI2, GLI3, GMIP, GNA12, GNA13, GNAI2, GNAL, GNAO1, GNAQ, GNAS, GNAT1, GNAT2, GNAZ, GNB1,
GPR65, GRAP, GRAP2, GRB10, GRB2, GRID2IP, GRIN2C, GRK1, GRK2, GRK3, GRK4, GRK5, GRK6, GRK7, GRM2, GSK3A, GSK3B, GSN, GUCY2C, GUCY2D, GUCY2F, H1-1, HBEGF, HCFC1, HCK,
HDAC1, HDAC10, HDAC2, HDAC4, HDAC6, HDAC7, HECTD1, HERC2, HIPK1, HIPK2, HIPK3, HIPK4, HLX, HMGB1, HMGB2, HNF4A, HOXA11, HOXA13, HOXA2, HOXA5, HOXC11, HOXD11, HOXD3, HRAS, HSF1,
HSP90AA1, HSP90AB1, HSPA2, HSPA4, HSPA5, HSPA8, HTT, HUNK, IBTK, IFT27, IGF1R, IGF2BP2, IGF2BP3, IGFBP1, IGFBP6, IGSF9, IKBKB, IKBKE, IKZF1, IL2, ILK, INF2, INPP5D, INPPL1, INS,
INSR, INSRR, INTS1, IQSEC1, IQSEC2, IRAK1, IRAK2, IRAK3, IRAK4, IRS1, IRS2, ISL2, ISLR2, ITCH, ITGA1, ITGA2, ITGA4, ITGA5, ITGA7, ITGAV, ITGB2, ITGB3, ITGB4, ITK, ITPR3,
ITSN1, ITSN2, JAK1, JAK2, JAK3, JARID2, KALRN, KANK1, KATNB1, KCTD13, KDM4B, KDM6B, KDR, KISS1R, KIT, KLK8, KSR1, KSR2, L1CAM, LAMB1, LAMB2, LAMTOR1, LASP1, LATS1, LATS2,
LBX1, LCK, LCP1, LEF1, LGALS1, LHX1, LHX4, LHX5, LIMA1, LIMK1, LIMK2, LMO2, LMO7, LMTK1, LMTK2, LMTK3, LNX1, LPAR2, LRRC4C, LRRK1, LRRK2, LTBP4, LTK, LYN, LZTS1,
MAD2L1, MAD2L2, MADD, MAG, MAGIX, MAK, MAP1B, MAP1S, MAP2K1, MAP2K2, MAP2K3, MAP2K5, MAP2K7, MAP3K1, MAP3K10, MAP3K11, MAP3K12, MAP3K13, MAP3K14, MAP3K15, MAP3K19, MAP3K2, MAP3K20, MAP3K21, MAP3K3,
MAP3K4, MAP3K5, MAP3K6, MAP3K7, MAP3K8, MAP3K9, MAP4, MAP4K1, MAP4K2, MAP4K3, MAP4K4, MAP4K5, MAPK1, MAPK10, MAPK11, MAPK12, MAPK13, MAPK14, MAPK15, MAPK3, MAPK4, MAPK6, MAPK7, MAPK8, MAPK8IP1,
MAPK8IP3, MAPK9, MAPKAPK2, MAPKAPK3, MAPKAPK5, MAPRE1, MAPT, MARK1, MARK2, MARK3, MARK4, MAST1, MAST2, MAST3, MAST4, MASTL, MATK, MBP, MED1, MELK, MEN1, MERTK, METRN, MIB1, MIB2,
MIIP, MINK1, MKNK1, MKNK2, MLKL, MLLT1, MMP14, MOK, MOS, MPP7, MSN, MSX1, MTOR, MTPN, MTSS2, MUL1, MUSK, MYBPC3, MYC, MYH9, MYLK, MYLK2, MYLK3, MYLK4, MYO1E,
MYO3A, MYO3B, MYO9B, MYOD1, N4BP1, NCK1, NCK2, NCOA3, NCOR2, NCS1, NDEL1, NEB, NEBL, NEDD4L, NEDD9, NEFL, NEFM, NEK1, NEK10, NEK11, NEK2, NEK3, NEK4, NEK5, NEK6,
NEK7, NEK9, NET1, NF2, NFASC, NFKB1, NFKB2, NFKBIA, NFKBID, NGF, NGFR, NHERF4, NIM1K, NINJ1, NIPBL, NISCH, NKX2-1, NKX2-8, NKX6-1, NLK, NOL8, NOS1, NOTCH1, NOTCH2, NOTCH3,
NOTCH4, NPHP1, NPM1, NPR1, NR0B1, NR1H2, NR2F6, NR4A1, NRBP1, NRBP2, NRCAM, NRG1, NRK, NRP1, NRP2, NTF3, NTN1, NTN3, NTRK1, NTRK2, NTRK3, NUAK1, NUAK2, NUB1, NUMB,
NUMBL, OBSCN, OGFR, OLIG2, OMG, OS9, OSBPL5, OTP, OTUB1, OTUD7B, OTX1, OXSR1, P2RX7, P2RY2, PACSIN1, PAFAH1B1, PAK1, PAK2, PAK3, PAK4, PAK5, PAK6, PALM2AKAP2, PARD3, PARD6B,
PASK, PAX3, PAX7, PDGFRA, PDGFRB, PDLIM3, PDLIM5, PDLIM7, PDPK1, PDPK2P, PEAK1, PEBP1, PEX5, PFN2, PHF20, PHIP, PHKG1, PHKG2, PIAS4, PICK1, PIK3R1, PIM1, PIM2, PIM3, PIN1,
PINK1, PIP5K1C, PKDCC, PKIA, PKIB, PKIG, PKMYT1, PKN1, PKN3, PLA2G6, PLD2, PLEK, PLEKHG2, PLEKHG3, PLEKHG4B, PLEKHG5, PLEKHG6, PLEKHG7, PLG, PLK1, PLK2, PLK3, PLK4, PLXNA3, PLXNB1,
PLXNB2, PML, PNCK, PODXL, POLR2D, POMK, POU3F2, POU4F2, POU4F3, PPARD, PPARGC1A, PPP1R12B, PPP1R12C, PPP1R16A, PPP1R27, PPP1R9B, PPP2CA, PPP2R1A, PRAG1, PRKAA1, PRKAA2, PRKAB1, PRKACA, PRKACB, PRKACG,
PRKAG2, PRKAR1B, PRKAR2A, PRKAR2B, PRKCA, PRKCB, PRKCD, PRKCE, PRKCG, PRKCH, PRKCI, PRKCQ, PRKCZ, PRKD1, PRKD2, PRKD3, PRKG1, PRKG2, PRKN, PRKX, PRKY, PROX1, PRP4K, PRPF19, PRR14,
PRSS2, PSEN1, PSKH1, PSKH2, PSMA3, PSMA7, PSMB2, PSMB5, PSMB6, PSMC4, PSMD1, PSMD10, PSMD11, PSMD13, PSMD2, PSMD3, PSMD4, PSMD5, PSMD9, PSME1, PSME2, PSME3, PSRC1, PTEN, PTK2,
PTK2B, PTK6, PTPA, PTPN11, PTPN3, PTPRF, PTPRG, PXK, PXN, PYGO2, RAB29, RAB30, RAB33A, RAB37, RAB3A, RAB40C, RAC1, RAC2, RAD54L, RAF1, RALA, RALB, RALGDS, RALGPS1, RAPGEF1,
RAPGEF3, RARA, RARG, RASA1, RASA3, RASAL2, RASD1, RASGRF1, RASGRP4, RASL10A, RASSF1, RB1, RB1CC1, RBCK1, RBL1, RBP4, RCC1, RDX, RELA, RET, RFXANK, RGS19, RGS3, RHOA, RHOB,
RHOBTB1, RHOBTB2, RHOC, RHOD, RHOF, RHOG, RHOQ, RHOT2, RHOU, RHOV, RICTOR, RIN2, RING1, RIOK1, RIOK3, RIPK1, RIPK2, RIPK3, RLIM, RND1, RND2, RND3, RNF10, RNF139, RNF2,
RNF31, RNF4, RNF6, ROBO1, ROCK1, ROCK2, ROR1, ROR2, ROS1, RPL24, RPL27, RPS6KA1, RPS6KA2, RPS6KA3, RPS6KA4, RPS6KA6, RPS6KB1, RPS6KB2, RPS6KC1, RPS6KL1, RRAD, RRAS, RREB1, RSKR, RTEL1,
RTKN, RTN4, RTN4R, RXRA, RYK, SARNP, SART1, SBK1, SBK2, SBNO2, SCRIB, SCYL1, SCYL2, SCYL3, SDC4, SDCBP, SEMA3A, SEMA3F, SEMA4D, SEMA4F, SETDB1, SFN, SGK1, SGK2, SGK3,
SGSM3, SH2B1, SH2B2, SH2D3A, SH2D3C, SH3PXD2B, SH3TC1, SHANK1, SHBG, SHC1, SHC2, SHC3, SHH, SHROOM1, SHROOM2, SHROOM3, SIK1, SIK2, SIK3, SIN3A, SIPA1, SIPA1L1, SIPA1L3, SKIL, SKP1,
SLC6A3, SLIT1, SLIT2, SLIT3, SLITRK1, SLITRK2, SLK, SMAD1, SMAD2, SMAD3, SMAD4, SMAD6, SMAD7, SMARCA4, SMG5, SMO, SMURF1, SNCA, SNCAIP, SOCS1, SOCS2, SOCS3, SORBS1, SORBS3, SOS1,
SOS2, SOX15, SOX2, SPATA13, SPEG, SPHK1, SPP1, SPRED2, SPRED3, SPTA1, SPTAN1, SPTBN1, SPTBN2, SPTBN4, SPTBN5, SQSTM1, SRC, SRCIN1, SRF, SRMS, SRP9, SRPK1, SRPK2, SSH1, SSH2,
SSH3, SSTR2, SSTR5, STAT1, STAT3, STAT5A, STAT5B, STK11, STK16, STK17A, STK17B, STK24, STK25, STK26, STK3, STK31, STK32A, STK32B, STK32C, STK33, STK35, STK36, STK38, STK38L, STK39,
STK4, STK40, STKLD1, STMN2, STMN3, STMN4, STRADA, STRADB, STUB1, STYK1, SUMO1, SUMO2, SUMO3, SUPT5H, SYK, SYNJ1, SYNPO, TAC1, TACR1, TADA3, TAF1, TAF9, TAF9B, TAOK2, TAOK3,
TAX1BP3, TBCK, TBX5, TEC, TEK, TEKT2, TERF1, TERF2, TESK1, TESK2, TEX14, TFAP4, TGFA, TGFB1, TGFB1I1, TGFB2, TGFBR1, TGFBR2, TGIF2, THRA, THY1, TIAM1, TIE1, TK1, TLK1,
TLK2, TLN1, TLX2, TLX3, TMEM123, TNF, TNFAIP1, TNFRSF12A, TNIK, TNK1, TNK2, TNKS, TNKS2, TNNI3K, TP53, TP63, TP73, TPM1, TRAF2, TRAF6, TRAF7, TRIB1, TRIB2, TRIB3, TRIM21,
TRIM28, TRIO, TRIOBP, TRRAP, TSC1, TSC2, TSHR, TSSK1B, TSSK2, TSSK3, TSSK4, TSSK6, TTBK1, TTBK2, TTK, TTL, TTN, TUB, TUBB3, TXK, TYK2, UBE2C, UBE2D1, UBE2D2, UBE2D3,
UBE2E1, UBE2E2, UBE2K, UBE2L3, UBE2N, UBE2Q2, UBE2S, UBE3A, UBXN1, UCN, UHMK1, ULK1, ULK2, ULK3, ULK4, USH1G, USP39, USP4, UTS2R, UXT, VASP, VAV1, VAV2, VAV3, VAX2,
VCP, VHL, VRK1, VRK3, VTN, VWC2, WAS, WASL, WDR48, WEE1, WEE2, WHRN, WNK1, WNK2, WNK3, WNK4, WNT1, WNT11, WWP2, XRCC5, XRCC6, XYLT1, YBX3, YES1, YWHAB,
YWHAE, YWHAG, YWHAH, YWHAQ, YWHAZ, YY1, ZAP70, ZEB2, ZER1, ZGPAT, ZMIZ1
